Krabbe disease pathway
Homo sapiens, Rat Genome Database Pathway Ontology annotations

An autosomal recessive metabolic disorder caused by a deficiency of galactosylceramidase leading to intralysosomal accumulation of galactolipids such as galactosylceramides and psychosine.

Identifier: PW:0002021
Synonyms: beta galactocerebrosidase deficiency pathway; diffuse globoid body sclerosis pathway; galactosylceramide beta-galactosidase deficiency pathway; globoid cell leukodystrophy disease pathway; globoid cell leukodystrophy pathway; Krabbe's disease pathway
Parent terms: is a nervous system lysosomal storage disease pathway
Evidence codes: EXP inferred from experiment

Genes annotated directly: EXP from SMPDB (23):
ACER1, ACER3, ARSA, B4GALT6, CERK, DEGS2, ENPP7, GAL3ST1, GALC, GBA1, GLA, GLB1, KDSR, NEU3, PLPP1, SGMS1, SGPL1, SGPP2, SPHK2, SPTLC1, SPTLC2, UGCG, UGT8
